CHILD syndrome
Caenorhabditis elegans, Alliance of Genome Resources disease annotations

A syndrome characterized by congenital hemidysplasia, ichythyosiform erythrodema, and limb defects that has material basis in heterozygous mutation in the NSDHL gene on chromosome Xq28.

Identifier: DOID:0111822
Synonyms: CHILD nevus; congenital hemidysplasia with ichthyosiform erythroderma and limb defects; congenital hemidysplasia with ichthyosiform nevus and limbs defects; unilateral ichthyosiform erythroderma, with ipsilateral malformations, especially absence deformity of limbs
Parent terms: is a autosomal recessive congenital ichthyosis; is a X-linked dominant disease; is a syndrome; is a Congenital Limb Deformities; is a Multiple Abnormalities
Evidence codes: IEA electronic annotation

Associated genes (1):
- hsd-1 (3beta-hydroxysteroid dehydrogenase/Delta(5)-Delta(4) isomerase 1): implicated via orthology, IEA based on NSDHL (Hsa)
